# phosphatidylcholine-retinol O-acyltransferase activity (GO:0047173)

Organism: Homo sapiens
Source: miEAA, GO Annotations indirect mature

microRNAs (46):
- hsa-miR-122-5p
- hsa-miR-1264
- hsa-miR-1285-5p
- hsa-miR-1289
- hsa-miR-129-5p
- hsa-miR-1304-3p
- hsa-miR-143-3p
- hsa-miR-143-5p
- hsa-miR-2276-3p
- hsa-miR-3135b
- hsa-miR-3184-3p
- hsa-miR-3198
- hsa-miR-335-5p
- hsa-miR-3652
- hsa-miR-3671
- hsa-miR-3680-5p
- hsa-miR-3692-3p
- hsa-miR-384
- hsa-miR-4294
- hsa-miR-4309
- hsa-miR-4423-5p
- hsa-miR-4430
- hsa-miR-4436b-5p
- hsa-miR-4534
- hsa-miR-4708-5p
- hsa-miR-4770
- hsa-miR-504-3p
- hsa-miR-551b-5p
- hsa-miR-5571-3p
- hsa-miR-5693
- hsa-miR-5698
- hsa-miR-607
- hsa-miR-6088
- hsa-miR-628-3p
- hsa-miR-6499-3p
- hsa-miR-6501-5p
- hsa-miR-6509-3p
- hsa-miR-6514-5p
- hsa-miR-6722-5p
- hsa-miR-676-5p
- hsa-miR-6777-3p
- hsa-miR-6890-3p
- hsa-miR-744-3p
- hsa-miR-7975
- hsa-miR-8055
- hsa-miR-8082
